Organism: Xenopus tropicalis
Source: Gene Ontology annotations
Aspect: cellular component
Evidence codes: IBA biological aspect of ancestor; IEA electronic annotation; ISS sequence or structural similarity

Genes annotated directly (2):
- lgmn (legumain): is active in, IBA
- pld3 (phospholipase D family member 3): is active in, ISS | located in, IEA

Genes annotated directly: located in, IEA (8):
acp2, epdr1, faslg, ids, neu1, nsg1, pdgfrb, rnaset2

GO term: lysosomal lumen
The volume enclosed within the lysosomal membrane.
Identifier: GO:0043202
Parent terms: is a vacuolar lumen; part of lysosome
